Organism: Homo sapiens
Source: Harmonizome dataset GDSC Cell Line Gene Expression Profiles
Set type: cell line
Association: gene-cell line associations by differential expression of gene across cell lines
Measurement: gene expression by microarray

High expression (156):
ALOX12, KPNA4, NAA30, RYK, EIF5A2, DIO2, LPAR3, RNF7, NMD3, CALB1, TBL1XR1, RXFP3, QTRT2, ATG3, PDCD10, GMPS, CCNA1, CDC37, ZFAND1, DNAJC13, KLHL12, CSTF2, ACAP2, STIP1, CNBP,
ATP2C1, MRPL42, EIF6, PIK3CA, NRAS, PRPF18, ALKBH1, RPF1, MLF1, GTF2E1, MRPL3, TMED5, AGPS, FAIM, SLC25A32, PIGZ, TOPBP1, NR2E1, RALA, SIAH2, RRP15, MRPL13, LPL, LRRC40, TTC19,
ACTL6A, RRS1, NIP7, GALK2, RRAS2, IDH3A, LSM6, PRPS2, KL, GNA13, RPN1, TP63, MTPAP, MRPS30, TMEM38B, TCFL5, CLDND1, AMD1, ENTR1, CA2, NFIL3, SGPP1, ZFYVE21, PRDM13, MAGOH,
TAF1A, HS2ST1, FBXO28, DUSP9, MYNN, RIOX2, BCAS2, ATF1, GPKOW, SLK, BRIX1, SYNJ2BP, PPP1R2, PPBPP2, GOLPH3, SENP2, PSMD9, KMT5A, TASP1, SLC16A1, TXNRD3, OPA1, CCN6, CPOX, KRT6B,
SMG1, RUVBL1, GJB3, SLC3A2, GNAL, TMLHE, MRPS18A, OXCT1, IFT38, GTF2E2, PCNP, CREBBP, WAC, FBXW11, NCK1, ISOC1, IMPA1, EXOC6B, TAL1, UBA5, ULBP2, ABCE1, TRMT13, DFFA, SELENOF,
MED6, PRKCI, BARX1, RIOK3, PPP2CB, ICMT, ITGA6, DRAP1, PSMD10, GDAP2, UTP11, ADAM15, WRN, VRK2, SLC35A3, ATR, NKX2-5, PCYT1A, MYC, ZC3H14, ZZZ3, USP12, TAF12, LHX5, KCNG1,
SLC27A6, TMEM70, DSC3, TBXT, INSL4, SOWAHC

Low expression (300):
SRCAP, EEIG1, PSMB4, TINF2, BRD8, SUGP1, GCC1, MICU2, CDK5, COX6B1, ZMYND8, DEPDC5, NDUFA2, HIBCH, APEX1, ECM1, RXRB, CTNNB1, POMT1, AAAS, ANAPC2, RB1, TTLL3, LIG1, GPATCH1,
TRAPPC12, IP6K1, NUMA1, LIMK1, PGPEP1, EHMT2, CYP2W1, PNKP, BBS9, EIF4ENIF1, NDUFA3, SURF1, PARD3, LRCH4, PDE4DIP, STK11, TRIM27, NISCH, ZKSCAN1, GORASP2, TBCD, PKNOX1, ZNF587, ARL5A, NEDD8,
ZNF692, MAU2, PCGF1, ULK1, CNOT4, ZNF324, TTC31, PLEK, TGOLN2, MEPCE, ATOSB, DSPP, PKM, JRK, GAK, POLDIP3, LRRC14, EEF2, TAOK2, SNRNP35, LUC7L3, ZNF672, LZTR1, PRPF31, SRRT,
PRKD2, SFSWAP, PAF1, PI4KB, SUPT6H, AFF1, HBP1, GCNT2, CIC, SUPT5H, CR1, YJU2, INPPL1, SEC24C, STAB2, TIMM10B, MATR3, GOLGA3, CLASP1, PRR11, PIAS4, FUZ, PGAP3, RAF1, HSPA8,
NSUN5P1, NIF3L1, PIAS1, KIAA0894, SAFB2, GPX4, CLASRP, NSUN6, FTL, ABCB8, PPP6R2, MCM3AP, SERF2, SMPD1, VRK3, RPAP1, PBXIP1, SPG7, SLC28A1, IKBKB, NPLOC4, CTSE, TSC2, DCAF1, BICRAL,
RHBDD3, FAABTP, CHPF2, IFT54, EIF3F, NAP1L1, NOX1, PTOV1, PTPA, BAG6, RPS16, GTSE1, TAB1, SGSM3, HSPA14, UBA3, ALKBH4, RNF31, RBM15B, NSUN5P2, GOLGA2, EDAR, DCAF11, ARID4B, TLN1,
IP6K2, IL11RA, RGS3, CCDC91, PFKFB4, FICD, FGF6, THTPA, VGLL4, ATP5MG, XYLT2, PDCL, RBM4, TMEM160, PRKRIP1, BGN, BEST1, NUP43, PPOX, CAMKK2, ZNF45, IFIT1, XPC, KYNU, USP19,
DDX23, BPGM, BPHL, YJU2B, KCTD7, TGFBRAP1, KDM3B, RFX5, TRAK2, RIGI, GMEB2, RBM4B, USF2, LONP2, FCER1G, SPAG5, ACAA1, ZC3H3, ALB, SLC25A10, CALHM2, NUP133, CHD8, SHQ1, ZNF446,
NUP214, ZNF764, ADD1, DNAH9, IFT22, DISC1, MZF1, NUCB1, KSR1, EIF3L, MYO9A, MUS81, CNPY2, HMGXB4, APBA3, TPR, MASP1, RPS15, PLEKHM1, NOSIP, QRICH1, HEXIM1, POLR1B, NDUFB3, RBM12B,
IL7, STEAP4, TRAK1, PPP6R1, PHKG2, SLC67A1-AS, RYBP, C2CD2L, CNOT3, FYB1, MXD4, ZNF107, E2F8, SMARCC2, TAGLN, SND1-IT1, LY96, DIP, MSTO1, MEGF8, OAS2, BTN3A2, KRIT1, SLC35E1, TRIM3,
MAPK8IP3, CDKN2C, PCYT2, BBS1, HCG18, CREB3, YPEL1, RPS27L, BLM, KATNIP, MAP3K11, MAPK3, CISD1, DGCR8, SCYL3, KLHDC8A, CROT, CIAO3, DYNC2I1, SH3BP2, ACO2, KLK13, SBNO2, KMT2A, NPFF,
NF2, ATP6V1G2, HYAL3, NCAPG2, KIF22, RUFY1, RHBDL1, ERI2, PPP2R5D, GNPAT, BSDC1, U2AF1, GPNMB, SLC7A9, ADARB2, SKIC2, FKSG49, HOXA7, TTC12, DDB1, TCN1, MMS19, BLOC1S1, ALAD, ZBTB22

Gene set: KYSE-270
disease: carcinoma, squamous cell (Cell Line Ontology, CLO_0007131)
